Organism: Mus musculus
Source: Gene Ontology annotations
Aspect: biological process
Evidence codes: IBA biological aspect of ancestor; IEA electronic annotation; IMP mutant phenotype; ISO sequence orthology

Genes annotated directly (6):
- Hax1 (HCLS1 associated X-1): involved in, IBA; IEA; ISO
- Csf3 (colony stimulating factor 3 (granulocyte)): involved in, IBA; IEA; ISO
- Ceacam1 (CEA cell adhesion molecule 1): involved in, IMP PMID:21029969
- Jagn1 (jagunal vesicle mediated transporter 1): involved in, IMP PMID:25129145; IBA; IEA; ISO
- Hcls1 (hematopoietic cell specific Lyn substrate 1): involved in, IEA; ISO
- Csf2ra (colony stimulating factor 2 receptor, alpha, low-affinity (granulocyte-macrophage)): involved in, IEA

GO term: granulocyte colony-stimulating factor signaling pathway
The series of molecular signals initiated by the binding of the cytokine granulocyte colony-stimulating factor (G-CSF) to its receptor on the surface of a target cell, and ending with the regulation of a downstream cellular process, e.g. transcription. G-CSF binds to the receptor (CSF3R).
Identifier: GO:0038158
Synonyms: CSF3 signaling pathway; G-CSF receptor signaling pathway; G-CSF signaling pathway; granulocyte colony-stimulating factor receptor signaling pathway
Parent terms: is a cytokine-mediated signaling pathway
